# Lymph node_CT1_Naive B Cell

Organism: Homo sapiens
Source: Harmonizome dataset HuBMAP ASCT+B Annotations
Set type: cell type
Association: gene-cell type associations from curated genetic association studies
Measurement: association by various assays and literature curation

Genes (11):
BCL2, CD19, CD27, CD38, CR2, FCER2, HLA-DRA, KRT20, MME, MS4A1, SELL

Link: http://purl.obolibrary.org/obo/CL_0000788
